# katanin complex

Organism: Xenopus tropicalis
Source: Gene Ontology annotations
Aspect: cellular component
Evidence codes: IBA biological aspect of ancestor; IEA electronic annotation

A complex possessing an activity that couples ATP hydrolysis to the severing of microtubules; usually a heterodimer comprising a catalytic subunit (often 60kDa) and a regulatory subunit (often 80 kDa).

Genes annotated directly (1):
- katnb1 (katanin regulatory subunit B1): part of, IEA; IBA

Identifier: GO:0008352
Parent terms: is a microtubule associated complex; part of microtubule organizing center
